GO term: regulation of transforming growth factor beta2 production
Species: Gallus gallus
Database: Gene Ontology annotations
Description: Any process that modulates the frequency, rate, or extent of production of transforming growth factor-beta2.
Identifier: GO:0032909
Synonyms: regulation of TGF-B2 production; regulation of TGFB2 production; regulation of transforming growth factor-beta2 production
Parent terms: is a regulation of transforming growth factor beta production
Regulates: regulates transforming growth factor beta2 production
Child terms with annotated genes: negative regulation of transforming growth factor beta2 production (1)
Aspect: biological process
Evidence codes: IEA electronic annotation; ISA sequence alignment; ISS sequence or structural similarity

Genes annotated directly (2):
- TGFB2 (transforming growth factor beta 2): involved in, ISS; IEA; ISA PMID:10401723
- HIF1A (hypoxia inducible factor 1 alpha subunit): involved in, IEA

Further genes annotated to more specific terms (1):
- GATA6 (GATA binding protein 6)
